# sulfite reductase (NADPH) activity

Organism: Saccharomyces cerevisiae S288C
Source: Gene Ontology annotations
Aspect: molecular function
Evidence codes: IBA biological aspect of ancestor; IDA direct assay; IEA electronic annotation; NAS non-traceable author statement; RCA reviewed computational analysis

Catalysis of the reaction: hydrogen sulfide + 3 NADP+ + 3 H2O = sulfite + 3 NADPH + 3 H+.

Genes annotated directly (2):
- MET10 (sulfite reductase subunit alpha): contributes to, IDA PMID:6751400; IBA; RCA (part of sulfate assimilation; occurs in cytosol; has input hydron; has input sulfite; has input NADPH(4-)) | enables, IEA
- MET5 (sulfite reductase (NADPH) subunit beta): contributes to, IDA PMID:6751400; IBA; RCA (part of sulfate assimilation; occurs in cytosol; has input hydron; has input sulfite; has input NADPH(4-)) | enables, IEA

Complexes and other annotated entities (1):
- Sulfite reductase complex (NADPH): enables, NAS PMID:6751400; RCA (part of sulfate assimilation; occurs in cytosol; has input hydron; has input sulfite; has input NADPH(4-)); RCA (part of sulfur amino acid biosynthetic process; occurs in cytosol; has input hydron; has input sulfite; has input NADPH(4-))

Identifier: GO:0004783
Synonyms: sulphite reductase (NADPH) activity
Parent terms: is a oxidoreductase activity, acting on a sulfur group of donors, NAD(P) as acceptor
